Gene set: Recurrent Upper Respiratory Tract Infection
Species: Homo sapiens
Database: Harmonizome dataset DisGeNET Gene-Disease Associations
Link: https://www.disgenet.org/browser/0/1/0/C0581381
Set type: disease
Association: gene-disease associations curated from genetic association studies
Measurement: genetic association by data aggregation from genome-wide association and other genetic association studies

Genes (48):
GPT, PLG, IL7R, DCLRE1C, WAS, CXCR4, HPS6, RFXANK, EP300, GALNS, BRD4, PRPS1, GNS, GUSB, GLB1, STAT1, MTOR, FGFR2, SORBS1, LEPR, TBC1D24, SIGLEC1, LEP, HACD1, CIITA,
ADA, CD14, TAS2R38, ARSB, PNP, SERPINB6, SGSH, ADNP, OFD1, RFXAP, NAGLU, DEFA1B, LNPEP, COG4, CREBBP, KATNIP, SCN2A, JAK3, HGSNAT, CAP1, DEFA1, KCNMA1, RFX5
